# microbody lumen

Organism: Homo sapiens
Source: Harmonizome dataset GO Cellular Component Annotations 2015
Set type: cellular component

The volume enclosed by the membranes of a microbody. (Gene Ontology, GO_0031907)

Genes (32):
ACOX3, BAAT, ACOT8, SCP2, ECI2, CROT, ACOX1, MLYCD, CAT, PEX7, DAO, IDE, ABCD3, AGXT, FABP1, GNPAT, LONP2, HSD17B4, AMACR, HAO1, ACOX2, PAOX, FAR1, FAR2, AGPS,
PRDX1, PHYH, ACAA1, IDH1, GRHPR, CRAT, HACL1

Link: http://amigo.geneontology.org/amigo/term/GO:0031907
